FEMALE REPRODUCTIVE SYSTEM
Homo sapiens, Enrichr library TISSUES Experimental 2025

Set type: genes or proteins expressed in a tissue or cell type
Resource: https://tissues.jensenlab.org/Search

Genes (1708):
AADACL4, AAMDC, AARS1, AASDHPPT, AASS, ABCA4, ABCA9, ABCC6, ABCF1, ABCG5, ABCG8, ABHD16A, ABI2, ABRA, ACAA2, ACAD9, ACADM, ACBD3, ACCSL, ACE2, ACER1, ACIN1, ACOT9, ACRBP, ACSL3,
ACSS1, ACSS3, ACTL6A, ADAM29, ADAMTS20, ADAT3, ADCY4, ADGRE3, ADGRG5, ADGRG7, ADIPOR1, ADM2, ADNP, ADO, AFF1, AFG3L2, AGBL1, AHCTF1, AHCY, AHSA1, AIRE, AK2, AKAP11, AKAP12, AKAP13,
AKAP8L, AKIRIN1, AKIRIN2, ALCAM, ALDH1A2, ALDH6A1, ALDH9A1, ALKAL1, ALKBH5, ALMS1, ALYREF, AMDHD1, AMN, AMTN, ANKRD34B, ANKS1A, ANKS4B, ANO6, ANP32B, ANTXR1, ANXA1, AOX1, AP1B1, AP1G1, AP2A1,
AP3D1, APEX1, API5, APMAP, APOA5, APOE, APOH, APOL5, APPBP2, APPL2, AQR, ARCN1, ARFGEF2, ARGFX, ARGLU1, ARHGAP35, ARHGAP5, ARHGEF12, ARID1B, ARID2, ARIH1, ARL4A, ARL6IP1, ARL8B, ARMC9,
ARPC1A, ARRDC4, ARSF, ASAH1, ASCL4, ASMT, ASPH, ASPSCR1, ASTL, ASXL2, ATAD1, ATAD2, ATG3, ATG4D, ATIC, ATL3, ATM, ATOH7, ATP1B1, ATP1B4, ATP23, ATP5F1A, ATP5PD, ATP5PO, ATP6V0E1,
ATP6V1A, ATP6V1B2, ATRAID, ATRNL1, ATRX, ATXN10, ATXN2, ATXN2L, AZIN1, B4GALNT2, BAG5, BASP1, BAZ1B, BCAP29, BCAS2, BCL2L10, BCLAF1, BEST2, BEX3, BHLHA9, BHLHE40, BIRC6, BLCAP, BMPR1A, BOD1,
BPIFB6, BPNT2, BRD2, BRIX1, BRS3, BTAF1, BTBD10, BTN1A1, BUB1, C1QL2, C1QL3, C1QTNF6, C2CD4B, C4A, CA7, CAB39, CABP5, CABP7, CABYR, CACNG1, CACNG5, CACNG7, CACYBP, CALHM1, CALU,
CANX, CAPN10, CAPNS1, CAPRIN1, CAPZB, CARMIL1, CASP14, CATSPERE, CAVIN1, CBR1, CBX1, CBX3, CBX5, CCAR1, CCAR2, CCDC188, CCDC42, CCDC47, CCDC6, CCDC7, CCDC8, CCDC93, CCER1, CCIN, CCKAR,
CCKBR, CCL17, CCL20, CCL25, CCNP, CCPG1, CCR3, CCR9, CCT3, CCT4, CCT5, CCT7, CD164, CD300LD, CD52, CDC37, CDC42BPA, CDC42BPB, CDC73, CDH11, CDH22, CDH9, CDK1, CEACAM18, CEBPZ,
CELA2A, CELA3A, CELA3B, CEP250, CEP43, CEP70, CERT1, CFAP298, CFAP299, CFAP70, CFHR5, CGB1, CHCHD3, CHD1L, CHD3, CHD4, CHI3L2, CHMP2A, CHRNA1, CHST15, CHST8, CIB3, CIBAR1, CIDEB, CIRBP,
CIRSR, CKAP5, CKMT1A, CKMT1B, CLASP2, CLDN8, CLEC4C, CLEC4D, CLIC1, CLIC4, CLOCK, CLPS, CLPSL2, CLPTM1, CLPX, CLRN1, CLRN3, CLTC, CMAS, CMTR1, CNFN, CNN1, CNN3, CNOT10, CNPY1,
COL19A1, COL1A2, COL6A2, COL7A1, COPA, COPB2, COPG1, COPRS, COPS4, COPS6, CORO1C, CORO6, COX6B2, COXFA4L2, CPNE3, CPSF2, CPSF3, CPSF6, CPSF7, CPT1B, CPXM2, CRCP, CREB3L1, CREBL2, CREBRF,
CRHR2, CRKL, CRNN, CROCC2, CRY1, CSE1L, CSF2RB, CSGALNACT1, CSPP1, CST9, CSTF2T, CTNNA1, CTNNAL1, CTRB1, CTRB2, CTSD, CTTN, CTXN2, CUL1, CUL2, CUL3, CUL4A, CWH43, CXXC5, CYB5R2,
CYB5R3, CYFIP1, CYP11A1, CYP17A1, CYP27C1, CYP51A1, CYSRT1, CYTH4, DAG1, DAZAP2, DBN1, DCAF1, DCAF6, DCC, DCTN1, DCTN2, DCXR, DDB1, DDIT4, DDX17, DDX20, DDX23, DDX24, DDX39B, DDX4,
DDX42, DDX46, DDX47, DEAF1, DEFB126, DEFB130B, DEK, DENND4C, DERA, DES, DGCR8, DGKI, DHCR24, DHCR7, DHX16, DHX36, DHX38, DHX9, DIAPH1, DIRAS2, DIS3, DLGAP5, DLST, DNAJA1, DNAJA2,
DNAJA4, DNAJB1, DNAJB11, DNAJC13, DNAJC2, DNAJC4, DNAJC7, DNM1L, DNM2, DNMT1, DNTTIP2, DOCK6, DPM1, DPRX, DPYSL2, DPYSL3, DQX1, DRD1, DRD4, DSTN, DYNAP, DYNC1H1, DYNC1LI2, DYNC2H1, DYNLL2,
ECE1, ECH1, ECHS1, ECI2, ECPAS, EDF1, EEF2, EFNA2, EFTUD2, EGR1, EIF2AK1, EIF2S1, EIF2S3, EIF2S3B, EIF3A, EIF3CL, EIF3E, EIF3F, EIF3G, EIF3L, EIF3M, EIF4A1, EIF4A2, EIF4A3, EIF4B,
EIF4EBP3, EIF4G1, EIF4G3, EIF4H, EIF5, EIF5B, ELAVL1, ELP3, EMC1, ENAH, ENDOV, ENG, ENO1, ENTPD8, ENTREP1, EPGN, EPM2AIP1, EPS15, EPS8, EPSTI1, ERGIC1, ERLEC1, ERLIN1, ERP29, ERP44,
ERV3-1, ERVW-1, ESD, ESYT1, ETS2, EXOC1, EXOC4, EXOC5, EXOC7, EXOSC10, EZR, F7, FABP2, FABP5, FADS6, FAF2, FAM114A1, FAM120AOS, FAM13B, FAM181A, FAM220A, FAM3D, FAM53C, FAM8A1, FANCI,
FBXL5, FBXO38, FCN2, FDFT1, FERMT2, FFAR3, FFAR4, FGF17, FGF3, FGF5, FHAD1, FHL2, FIP1L1, FITM1, FKBP2, FKBP3, FKBP5, FKBP8, FLNA, FLOT1, FLOT2, FNBP1L, FNDC3A, FOS, FOXA3,
FOXB1, FOXD3, FSCN2, FSD2, FSTL5, FTO, FUBP1, FUBP3, FUS, FXR1, FXR2, FXYD1, FXYD4, G2E3, G3BP1, G3BP2, GABRA2, GABRB1, GABRE, GABRR2, GADD45A, GADD45B, GALR2, GANAB, GARS1,
GART, GCC2, GCM1, GDF5, GDI2, GFI1, GFM1, GFPT1, GID8, GIGYF2, GIT2, GJA1, GJB3, GJD2, GJD4, GKAP1, GLG1, GLIS1, GLO1, GLOD5, GLRA1, GLRX3, GLYATL2, GLYATL3, GNA12,
GNA13, GNAI2, GNAQ, GNPAT, GOLGA2, GOLGA4, GOLGA8F, GOLGA8G, GOLGB1, GOT2, GPATCH2L, GPBP1, GPR101, GPR132, GPR139, GPR149, GPR15, GPR152, GPR21, GPR3, GPR31, GPR45, GPR62, GPR83, GPR88,
GPRIN2, GRAMD2A, GRK7, GRM4, GRPEL1, GRXCR1, GSPT1, GSR, GSTA1, GSTA2, GSTA4, GTF2F1, GTF2F2, GTF2I, GTF3A, GTF3C1, GTPBP4, GUCA1B, GYG1, GZMM, H1-0, H1-1, H1-2, H1-3, H1-6,
H2AC12, H2AP, H2BW2, H3-5, H4C15, H4C7, HACD3, HADHA, HAL, HARS1, HBA2, HBD, HBZ, HCRT, HDAC10, HDAC2, HDGF, HDGFL2, HDGFL3, HDLBP, HEPACAM, HEPN1, HES3, HLA-B, HLTF,
HMGB1, HMGCR, HMX2, HNRNPA0, HNRNPA1, HNRNPA1L2, HNRNPA2B1, HNRNPA3, HNRNPAB, HNRNPCL1, HNRNPD, HNRNPF, HNRNPH2, HNRNPH3, HNRNPK, HNRNPL, HNRNPLL, HNRNPM, HNRNPU, HOXA10, HOXA13, HP1BP3, HRH4, HS3ST5, HSDL2,
HSP90AA1, HSP90AB1, HSP90B1, HSPA1A, HSPA1B, HSPA1L, HSPA4L, HSPA5, HSPA8, HSPA9, HSPB6, HSPD1, HTATSF1, HTN3, HTR1D, HTR1F, HTRA3, HUWE1, HYAL3, IAH1, IARS1, ID1, IDH1, IDH3A, IDI1,
IDS, IER2, IER3, IFI16, IFIT1B, IFNA10, IFNA13, IFNA14, IFNA16, IFNA17, IFNA2, IFNA21, IFNA4, IFNA5, IFNA6, IFNA7, IFNA8, IFNB1, IFNGR2, IFNL3, IFRD2, IFT122, IFT81, IFT88, IGF2R,
IGSF10, IGSF22, IL12A, IL13RA1, IL22RA2, IL25, IL2RB, IL32, IL36B, IL9R, ILF2, ILF3, IMPA1, IMPDH2, INSC, INSRR, INTS3, IPO11, IQCK, IQGAP1, IRF1, IRF2BP2, IRX6, ITCH, ITGA1,
ITGAV, ITGB1, IVL, JAZF1, JKAMP, JOSD1, KANK2, KANSL3, KARS1, KAT2B, KCNA10, KCNE5, KCNG2, KCNG4, KCNJ1, KCNJ10, KCNJ14, KCNJ6, KCNK16, KCNK3, KCNQ3, KCTD12, KCTD20, KDM1A, KDM3B,
KDM4E, KERA, KHDC3L, KHDRBS1, KHDRBS2, KHSRP, KIAA1210, KIAA2012, KIF25, KIF2A, KIF2C, KIF3A, KIF3B, KIF5B, KIF5C, KIFAP3, KIFBP, KLF10, KLF11, KLF3, KLF4, KLF6, KLHL20, KLHL31, KLK10,
KLRC4, KNTC1, KPNA1, KPNA2, KPNA6, KPNB1, KRT1, KRT12, KRT16, KRT18, KRT2, KRT26, KRT27, KRT28, KRT3, KRT35, KRT36, KRT37, KRT38, KRT6B, KRT6C, KRT71, KRT75, KRT79, KRT84,
KRTAP21-1, KRTAP22-2, KRTAP23-1, KRTAP3-2, KTN1, KYAT3, LACTB2, LAMA2, LAMB3, LANCL1, LANCL3, LAP3, LAPTM4B, LARGE2, LARP1B, LARP4B, LCE3E, LCE5A, LCTL, LDHAL6B, LEMD3, LENEP, LGALS14, LGALS7B, LGI3,
LGSN, LHFPL1, LHFPL3, LHFPL5, LHX5, LIMD2, LINGO4, LKAAEAR1, LMAN1, LMNA, LMOD1, LMTK3, LOC100288966, LOC102724023, LRIT2, LRP8, LRPAP1, LRPPRC, LRRC17, LRRC26, LRRC47, LRRC4C, LRRC53, LRRC59, LRRTM1,
LRTM1, LRTOMT, LSM14B, LTA4H, LTBP1, LUC7L2, LY6E, LYAR, LYPD2, LZTFL1, MAB21L4, MACROH2A1, MAGED1, MAGED2, MAGEH1, MANF, MAP1S, MAP4, MARCHF10, MARCHF8, MARCKS, MATN1, MBTD1, MC4R, MC5R,
MCC, MCCC2, MCIDAS, MDC1, MDH2, MDM2, MDM4, MED13, MED13L, MEGF10, MEP1A, MFN2, MFNG, MGAT4D, MICB, MINK1, MIOS, MIOX, MLEC, MLXIP, MMP1, MMP10, MMP26, MMS19, MOK,
MORC3, MORN5, MPHOSPH8, MRGPRD, MRGPRE, MROH8, MRPL12, MS4A10, MS4A14, MS4A6E, MSGN1, MTCH1, MTMR10, MTMR2, MTOR, MTREX, MYADML2, MYF5, MYH10, MYH11, MYO9A, MYOD1, MYOG, NAA15, NAA60,
NAA80, NADK2, NAE1, NAP1L1, NAP1L4, NCOA4, NCOA5, NDRG1, NDUFA10, NDUFA8, NDUFB10, NDUFS1, NECTIN3, NELFA, NELFCD, NELFE, NFE2L1, NFE2L2, NFIX, NFS1, NFXL1, NHLH1, NID2, NIM1K, NIPBL,
NKAIN2, NKAIN3, NKPD1, NKTR, NKX6-2, NME2, NMRK2, NMS, NODAL, NONO, NOP58, NOTCH4, NOTO, NOXO1, NPEPPS, NPIPA5, NPIPA8, NPIPA9, NPLOC4, NPM1, NPSR1, NPY4R2, NR1D1, NR1H4, NR2E1,
NREP, NRK, NRP2, NRTN, NSD1, NSUN2, NUB1, NUCB1, NUCB2, NUCKS1, NUDC, NUMA1, NUP155, NUP188, NUP205, NUP214, NUP50, NUP93, NUP98, NUPR1, NXPH1, NYAP2, OARD1, OAT, OAZ1,
OAZ3, OCIAD1, OCRL, OIT3, OLA1, OLFML1, OLR1, OPN4, OR10A7, OR10G3, OR10K1, OR10Q1, OR10S1, OR10X1, OR11H1, OR13C3, OR1B1, OR1K1, OR1Q1, OR1S1, OR1S2, OR2AK2, OR2K2, OR2M4, OR2Z1,
OR4C3, OR4D5, OR4K1, OR4X2, OR51F2, OR51G1, OR51M1, OR56B4, OR5T3, OR6B1, OR6C6, OR6K3, OR7C2, OR8K1, OR8S1, OR8U3, OR9K2, OTOL1, OTOP3, OTOR, OTOS, OTUD4, OTX2, OVCH1, OXR1,
OXSR1, P2RX2, P4HB, PABPC1, PABPC3, PABPC4, PACS1, PAF1, PAFAH1B1, PAM16, PAPOLB, PATE2, PAX4, PAX9, PBK, PBRM1, PBX2, PBXIP1, PCARE, PCBP1, PCCB, PCDH18, PCDHA6, PCDHB1, PCID2,
PCM1, PCMTD2, PCNT, PCNX1, PCOLCE, PCSK4, PCSK7, PCYOX1, PCYT2, PDCD5, PDCD6IP, PDCD7, PDGFRA, PDS5B, PEAK3, PEBP1, PER3, PFN1, PGGHG, PGLYRP4, PGRMC1, PIGS, PIK3C2A, PIK3C3, PIP4K2B,
PITPNA, PITPNB, PITX2, PIWIL2, PKDCC, PKIB, PKM, PKP3, PLA2G10, PLAAT2, PLAAT5, PLAC8, PLGLB2, PLK2, PLK3, PLOD1, PLPP2, PLS3, PLSCR5, PLXNB2, PMCH, PNLIPRP3, PNN, PNOC, PNPLA6,
PNPLA8, PNRC1, PNRC2, POGZ, POLDIP3, POLR2B, POSTN, POU3F4, PPA1, PPEF2, PPIB, PPIL4, PPM1G, PPP1CB, PPP1R15B, PPP1R7, PPP1R8, PPP3CB, PPP4R1, PPP4R3A, PPP6R1, PPWD1, PRAME, PRDM12, PRDX2,
PRELID1, PRICKLE2, PRKACG, PRKAR1A, PRKAR2A, PRKAR2B, PRKDC, PRL, PRLH, PRMT5, PROK1, PROKR1, PROKR2, PROX2, PRP4K, PRPF19, PRPF40A, PRPF6, PRPSAP1, PRPSAP2, PRR23B, PRR23C, PRR32, PRR33, PRR35,
PRR9, PRRC2A, PRRC2B, PRSS53, PSMA4, PSMA6, PSMB1, PSMB11, PSMB2, PSMC1, PSMC2, PSMC3, PSMC5, PSMD11, PSMD2, PSMD4, PSME1, PSME3, PSME4, PSPC1, PTBP1, PTBP3, PTCD3, PTCH1, PTCHD4,
PTF1A, PTGFRN, PTPN1, PTPN11, QARS1, QKI, QRFP, RAB11A, RAB18, RAB21, RAB25, RAB26, RAB2A, RAB34, RAB8A, RABGAP1, RAD21, RAD23B, RAET1E, RAI1, RALGPS2, RALY, RAN, RANBP1, RANBP3,
RANGAP1, RAP1B, RASSF8, RB1CC1, RBBP7, RBBP8NL, RBM12, RBM14-RBM4, RBM22, RBM25, RBM26, RBM39, RBM44, RBM4B, RBM5, RBMX, RCN1, RECQL, RESP18, RETNLB, RFPL1, RFPL2, RFPL4A, RFPL4AL1, RFWD3,
RGPD2, RGPD5, RGS2, RHBDL1, RHCG, RIC8A, RIPPLY2, RLN3, RNASE4, RNASEK, RNF130, RNF168, RNF17, RNF19B, RNF20, RNF214, RNPEP, RPL10A, RPL11, RPL12, RPL13A, RPL14, RPL18, RPL19, RPL27,
RPL35A, RPL5, RPL6, RPL7, RPN1, RPN2, RPS10, RPS12, RPS14, RPS15A, RPS16, RPS17, RPS18, RPS19, RPS3, RPS3A, RPS4X, RPS5, RPS6KL1, RPS7, RPS9, RPSA, RRAGA, RRBP1, RRM1,
RRN3, RSF1, RSL1D1, RSPH10B, RSRC2, RTCA, RTCB, RTF1, RTL4, RTN4, RTP2, RTP3, RTRAF, RUFY1, RUVBL2, S100A13, S100A7, S100Z, SAE1, SAFB, SAFB2, SAMD15, SAMD7, SAMD8, SAMHD1,
SARNP, SARS1, SART3, SBNO1, SCAF8, SCAP, SCARB2, SCGB2B2, SCN1A, SCRG1, SCTR, SDF4, SDR16C5, SEC11A, SEC23A, SEC24C, SEC31A, SEC63, SECISBP2, SECTM1, SEM1, SEPTIN10, SEPTIN14, SEPTIN7, SEPTIN9,
SERBP1, SERF1B, SERHL2, SERPINB10, SERPINB13, SERPINB2, SERPINB6, SERPINH1, SESTD1, SETD3, SETDB1, SF1, SF3A1, SF3A2, SF3A3, SF3B1, SF3B2, SF3B3, SGO2, SGPL1, SH2D1B, SH3BP1, SH3PXD2B, SHCBP1L, SHE,
SHISA7, SHTN1, SIGLEC6, SIGLEC8, SIN3A, SLA2, SLAIN1, SLC10A2, SLC10A4, SLC14A2, SLC17A3, SLC19A1, SLC22A1, SLC22A13, SLC22A24, SLC25A24, SLC25A28, SLC26A1, SLC35A4, SLC39A5, SLC3A2, SLC44A4, SLC4A9, SLC52A2, SLC6A14,
SLC6A7, SLCO5A1, SLMAP, SLURP1, SMARCA2, SMARCA4, SMARCC2, SMARCD2, SMARCE1, SMC3, SMC5, SMC6, SMCHD1, SMCO3, SMG1, SMIM10, SMIM34, SMR3B, SNAPC3, SNRNP200, SNRNP35, SNX2, SNX22, SNX4, SNX9,
SOCS5, SOD1, SON, SP7, SPAG9, SPARC, SPARCL1, SPART, SPDL1, SPDYC, SPDYE3, SPECC1L, SPESP1, SPIC, SPRR1A, SPTBN1, SPTLC1, SQSTM1, SREBF2, SRI, SRPK1, SRPRA, SRRM1, SRRM2, SRRT,
SRSF1, SRSF4, SRSF6, SRSF9, SSBP1, SSRP1, ST13, ST14, ST6GALNAC6, STAT6, STATH, STAU1, STK31, STMN1, STT3B, STX18, SUB1, SUCLG1, SUGP2, SUN2, SUPT16H, SUPT5H, SUPT6H, SVIL, SYCP3,
SYNCRIP, SYNE1, SYNPO2, SYNPO2L, SYS1, TAAR1, TAF13, TAF15, TAFA4, TAGLN, TAGLN2, TAGLN3, TANC2, TARDBP, TARP, TARS1, TAS2R42, TAS2R60, TBCEL, TBK1, TBL2, TBX10, TBX5, TCEA1, TCEAL4,
TCEAL9, TCF25, TDRD6, TDRKH, TECR, TEN1, TENM4, TEX14, TFG, TFRC, TGFBR2, TGFBR3, TGIF1, TGM3, TGM5, THBS1, THEM5, THOC3, THRAP3, THRSP, THSD7B, THUMPD1, THYN1, TIA1, TIPARP,
TKT, TKTL1, TKTL2, TLN1, TLR10, TLR9, TLX3, TM4SF5, TM9SF2, TM9SF3, TMBIM4, TMC3, TMEM114, TMEM116, TMEM121B, TMEM129, TMEM132D, TMEM156, TMEM167A, TMEM171, TMEM196, TMEM235, TMEM244, TMEM248, TMEM43,
TMF1, TMIGD1, TMPRSS11B, TMT1A, TNFRSF11B, TNFRSF1A, TNFSF14, TNFSF18, TNKS2, TNPO1, TNS2, TNXB, TOB1, TOMM34, TOP2A, TOP2B, TOPBP1, TP53AIP1, TP53I3, TP53TG3F, TPI1, TPM2, TPM4, TPP2, TRA2B,
TRAP1, TRAPPC5, TRAPPC8, TREML4, TRH, TRIM44, TRIM49C, TRIM7, TRIO, TRIP12, TRIR, TRMT1L, TROAP, TRPM5, TRPV6, TSACC, TSG101, TSHZ1, TSSK6, TTC12, TTC21A, TTC28, TTC36, TUFM, TWIST1,
TXLNA, TXNL4A, U2SURP, UAP1, UBA2, UBA3, UBA7, UBALD2, UBE4A, UBE4B, UBFD1, UBR4, UBTF, UBXN1, UBXN4, UBXN7, UCHL1, UCN, UIMC1, UMAD1, UNC93A, UPF2, UQCRFS1, URI1, USO1,
USP11, USP21, USP39, USP44, USP47, USP5, USP7, USP8, USP9X, UTS2, VAPA, VAPB, VAT1, VCL, VCP, VDAC3, VENTX, VIM, VPS26A, VPS35, VPS51, VRK1, VSTM4, VSX2, WAPL,
WARS1, WASF2, WASHC2A, WASHC4, WASHC5, WDR35, WDR48, WDR5, WDR82, WDR90, WEE2, WNK1, WNT2, WNT7B, WTIP, WWP1, XAF1, XDH, XKRX, XRCC6, XRN2, YBX1, YBX2, YBX3, YPEL3,
YTHDC1, YTHDC2, YTHDF2, YWHAZ, ZACN, ZAR1L, ZBED2, ZC3H11A, ZC3H18, ZCCHC14, ZFP36, ZFR, ZMAT4, ZMYM2, ZMYM5, ZMYND12, ZNF140, ZNF165, ZNF280A, ZNF285, ZNF326, ZNF436, ZNF497, ZNF544, ZNF559,
ZNF638, ZNF641, ZNF80, ZNF804A, ZNF831, ZNF837, ZRANB2, ZYX
